spliceosomal complex
Dictyostelium discoideum, Gene Ontology annotations

Any of a series of ribonucleoprotein complexes that contain snRNA(s) and small nuclear ribonucleoproteins (snRNPs), and are formed sequentially during the spliceosomal splicing of one or more substrate RNAs, and which also contain the RNA substrate(s) from the initial target RNAs of splicing, the splicing intermediate RNA(s), to the final RNA products. During cis-splicing, the initial target RNA is a single, contiguous RNA transcript, whether mRNA, snoRNA, etc., and the released products are a spliced RNA and an excised intron, generally as a lariat structure. During trans-splicing, there are two initial substrate RNAs, the spliced leader RNA and a pre-mRNA.

Identifier: GO:0005681
Synonyms: spliceosome complex
Parent terms: is a nuclear protein-containing complex; is a ribonucleoprotein complex
Child terms with annotated genes: U2-type spliceosomal complex (40); U12-type spliceosomal complex (3); prespliceosome (13); precatalytic spliceosome (27); catalytic step 1 spliceosome (6); catalytic step 2 spliceosome (47); post-mRNA release spliceosomal complex (10); post-spliceosomal complex (2)
Aspect: cellular component
Evidence codes: IBA biological aspect of ancestor; IEA electronic annotation; ISS sequence or structural similarity

Genes annotated directly (1):
- sf3a3 (C2H2-type zinc finger-containing protein): part of, IEA; ISS; IBA

Genes annotated directly: part of, ISS (18):
- spf27 (spliceosome-associated protein)
- sf3b2 (PSP proline-rich domain-containing protein)
- cwc2 (pre-mRNA-splicing factor cwc2)
- DDB_G0267796 (initiation factor eIF-4 gamma middle domain-containing protein)
- DDB_G0278819 (HAT repeat-containing protein)
- sf3b3 (CPSF domain-containing protein)
- sf3b4 (RNA recognition motif-containing protein RRM)
- prp19 (WD40 repeat-containing protein)
- plrg1 (WD40 repeat-containing protein)
- snrp70 (U1 small nuclear ribonucleoprotein 70 kDa protein)
- cdc40 (WD40 repeat-containing protein)
- sf3a2 (U1-type zinc finger-containing protein)
- stip-1 (D111/G-patch domain-containing protein)
- stip-2 (D111/G-patch domain-containing protein)
- sf3a1 (SWAP/Surp domain-containing protein)
- dhx8 (DEAD/DEAH box helicase)
- isy1 (ISY1-like protein)
- eftud2 (U5 small nuclear ribonucleoprotein subunit)

Genes annotated directly: part of, IBA (18):
- bud31 (hypothetical protein)
- cdc5l (myb domain-containing protein)
- ctnnbl1 (armadillo-like helical domain-containing protein)
- DDB_G0268774 (hypothetical protein)
- DDB_G0270128 (hypothetical protein)
- DDB_G0278233 (hypothetical protein)
- DDB_G0279317 (hypothetical protein)
- DDB_G0284021 (hypothetical protein)
- DDB_G0284587 (hypothetical protein)
- DDB_G0289933 (hypothetical protein)
- DDB_G0290307 (ELAVL1-like protein)
- DDB_G0293190 (hypothetical protein)
- ddx41 (DEAD box protein abstrakt)
- fam32 (DUF1754 family protein)
- magoh (mago nashi protein)
- snrpA1 (U2 small nuclear ribonucleoprotein A')
- txnl4a (DIM1-like protein)
- u2af1 (CCHC-type zinc finger-containing protein)

Genes annotated directly: part of, IEA (13):
prp18 cwc15-2 snwA prpf8 snrpE snrpG snrpF cwc15-1 snrpD3 wdr57 aqr DDB_G0279177 DDB_G0280121

Genes annotated directly: part of, ISS; IBA (5):
- ascc3l (DEAD/DEAH box helicase)
- dhx15 (DEAD/DEAH box helicase)
- helD (DEAD/DEAH box helicase)
- slu7 (hypothetical protein)
- srrm1 (serine/arginine repetitive matrix-like protein)

Further genes annotated to more specific terms (57):
bud13, ccdc94, crop, cypE, DDB_G0268358, DDB_G0270734, DDB_G0271014, DDB_G0274367, DDB_G0274995, DDB_G0279535, DDB_G0281599, DDB_G0281621, DDB_G0282087, DDB_G0283901, DDB_G0285233, DDB_G0286361, DDB_G0289453, DDB_G0289547, DDB_G0290649, DDB_G0290877, DDB_G0292464, DDB_G0292648, DDB_G0293596, DDB_G0294559, dhx16,
dhx35, helB2, lsm2, lsm3, lsm7, lsm8, mfap1, morg1, nhp2l1, phf5a, ppil2, ppil3, prp40, prpf31, prpf38a, prpf38b, prpf39, prpf4, prpf6, rnf113, sf1, sf3b1, sf3b5, smu1, snrpb,
snrpC, snrpD1, snrpD2, syf2, tifA, u2af2, xab2
